nuclear receptor coactivator activity (GO:0030374)
Mus musculus, miEAA, GO Annotations indirect mature

microRNAs (119):
mmu-let-7a-5p, mmu-let-7b-5p, mmu-miR-1187, mmu-miR-1192, mmu-miR-124-3p, mmu-miR-129-1-3p, mmu-miR-129-2-3p, mmu-miR-129-5p, mmu-miR-136-5p, mmu-miR-143-3p, mmu-miR-146a-5p, mmu-miR-148a-3p, mmu-miR-148b-3p, mmu-miR-149-5p, mmu-miR-150-5p, mmu-miR-152-3p, mmu-miR-155-5p, mmu-miR-15a-5p, mmu-miR-15b-5p, mmu-miR-16-5p, mmu-miR-17-5p, mmu-miR-181a-5p, mmu-miR-185-5p, mmu-miR-1896, mmu-miR-1897-5p,
mmu-miR-1905, mmu-miR-1906, mmu-miR-1907, mmu-miR-190a-5p, mmu-miR-1927, mmu-miR-1928, mmu-miR-1953, mmu-miR-1954, mmu-miR-195a-5p, mmu-miR-1960, mmu-miR-1970, mmu-miR-19b-3p, mmu-miR-1a-3p, mmu-miR-203-3p, mmu-miR-221-3p, mmu-miR-222-3p, mmu-miR-223-3p, mmu-miR-24-3p, mmu-miR-26a-5p, mmu-miR-27a-3p, mmu-miR-27b-3p, mmu-miR-297a-5p, mmu-miR-301b-3p, mmu-miR-3059-5p, mmu-miR-3064-5p,
mmu-miR-3065-5p, mmu-miR-3075-5p, mmu-miR-3076-3p, mmu-miR-3077-3p, mmu-miR-3085-3p, mmu-miR-3085-5p, mmu-miR-30e-5p, mmu-miR-3102-5p, mmu-miR-322-5p, mmu-miR-324-3p, mmu-miR-326-3p, mmu-miR-329-3p, mmu-miR-330-5p, mmu-miR-342-3p, mmu-miR-343, mmu-miR-344f-5p, mmu-miR-345-5p, mmu-miR-3470b, mmu-miR-3473a, mmu-miR-3473c, mmu-miR-362-3p, mmu-miR-362-5p, mmu-miR-363-5p, mmu-miR-378a-3p, mmu-miR-378b,
mmu-miR-425-5p, mmu-miR-466a-5p, mmu-miR-466b-5p, mmu-miR-466c-5p, mmu-miR-466d-5p, mmu-miR-466e-5p, mmu-miR-466f-3p, mmu-miR-466g, mmu-miR-466h-5p, mmu-miR-466i-3p, mmu-miR-466i-5p, mmu-miR-466j, mmu-miR-466k, mmu-miR-466l-5p, mmu-miR-466m-3p, mmu-miR-466m-5p, mmu-miR-466o-3p, mmu-miR-466o-5p, mmu-miR-466p-5p, mmu-miR-467f, mmu-miR-490-3p, mmu-miR-490-5p, mmu-miR-495-3p, mmu-miR-497a-5p, mmu-miR-503-5p,
mmu-miR-5101, mmu-miR-5125, mmu-miR-541-5p, mmu-miR-599, mmu-miR-665-3p, mmu-miR-669b-5p, mmu-miR-669f-3p, mmu-miR-669m-5p, mmu-miR-677-5p, mmu-miR-692, mmu-miR-696, mmu-miR-697, mmu-miR-7a-1-3p, mmu-miR-7a-2-3p, mmu-miR-7b-5p, mmu-miR-876-5p, mmu-miR-880-3p, mmu-miR-882, mmu-miR-9-5p
